# mRNA transcription by RNA polymerase II

Organism: Schizosaccharomyces pombe
Source: Gene Ontology annotations
Aspect: biological process
Evidence codes: IBA biological aspect of ancestor

The cellular synthesis of messenger RNA (mRNA) from a DNA template by RNA polymerase II, originating at an RNA polymerase II promoter.

Genes annotated directly (1):
- rpb1 (DNA-directed RNA polymerase II subunit Rpb1): involved in, IBA

Identifier: GO:0042789
Synonyms: mRNA transcription from Pol II promoter; mRNA transcription from RNA polymerase II promoter
Parent terms: is a transcription by RNA polymerase II; is a mRNA transcription
